SCH
Homo sapiens, Harmonizome dataset COSMIC Cell Line Gene Mutation Profiles

Set type: cell line
Association: gene-cell line associations by mutation of gene in cell line
Measurement: gene mutation by data aggregation

Genes (631):
ABAT, ABCA1, ABCA12, ABCA13, ABCA3, ABCA8, ABCB9, ABCC9, ABHD16A, ABI1, ACIN1, ADAM2, ADAMTS14, ADAMTS5, ADCK5, ADNP, ADRA2B, AFF1, AGAP5, AGAP7P, AGBL2, AICDA, ALDH2, ANGPTL2, ANKEF1,
ANKRD12, ANKRD13B, ANO1, ANO3, AP5Z1, APCDD1, APOL3, ARHGAP15, ARHGAP42, ARHGEF10L, ARID5B, ARL3, ARL5A, ASTN2, ATAD3B, ATAD5, ATG2B, ATL2, ATP10B, ATP4A, ATP8B3, ATXN2, ATXN3, B3GNT4, BAZ1B,
BBS9, BLTP3A, BMS1, BPTF, BRDT, BSPH1, BTAF1, BTN2A1, CACHD1, CACNA1G, CACNA1I, CADPS2, CALHM5, CALML3, CALR3, CAMTA2, CARD6, CASP3, CBFA2T3, CCDC146, CCDC3, CCDC68, CCDC9, CCND2, CCP110,
CCR6, CCRL2, CCT6A, CDC16, CDH23, CDH26, CDHR1, CDK17, CDKL5, CEACAM1, CEACAM5, CEACAM6, CELSR3, CEP170B, CEP192, CEP250, CEP85L, CES3, CFAP44, CGN, CHAF1A, CHCHD3, CHCHD6, CHD7, CHD9,
CHRND, CLCN6, CLDN17, CLDN18, CLK4, CLMN, CNGB3, CNTN6, CNTRL, COL1A1, COL4A1, COL4A2, COL6A3, COMMD4, CPN1, CPOX, CRACD, CRB1, CRBN, CSMD1, CSMD2, CTDP1, CTNNB1, CTNND2, CUL4B,
CYB5R2, CYP27A1, D2HGDH, DAW1, DBH, DCHS1, DCLRE1B, DCLRE1C, DCP2, DDX12P, DDX46, DEFA6, DENND1A, DENND4C, DGKQ, DHRS13, DHX57, DIDO1, DIP2C, DISC1, DISP2, DKK3, DLG2, DLGAP4, DMBT1,
DMGDH, DNAH1, DNAH14, DNAH5, DNAH7, DNAJC11, DNHD1, DNTTIP2, DOCK2, DOCK8, DOK1, DPY19L3, DPYSL5, DSC2, DUOX2, DYM, DZIP1, EGF, EHBP1, EHD3, ELMOD1, ENAM, ENGASE, EP300, EPB41L3,
EPHB6, EPS8L2, ERCC8, ESPNL, EVC2, EVPL, EXT1, FABP9, FAM187B, FAM90A20, FAT3, FBLN2, FBXL16, FCRL3, FETUB, FEZF1, FGD3, FGD5, FGR, FIZ1, FKBP15, FLG, FLG2, FLI1, FLNC,
FLOT2, FLT4, FN3KRP, FNDC4, FRG2B, FZR1, GAA, GABBR2, GALNT15, GALR2, GARRE1, GAS2L3, GAS6, GBP7, GCN1, GCNT1, GLDC, GMEB2, GNPTAB, GOLGA3, GPR12, GPR139, GRIN2A, GRM7, GTF2IRD1,
GTF3C2, H3C1, HABP2, HASPIN, HDAC1, HDAC9, HDHD5, HDX, HEATR1, HECTD2, HELZ, HEPH, HERC5, HIF3A, HIVEP3, HLA-A, HNF1A, HOOK3, HOXC8, HS1BP3, HSPA6, HUS1B, HUWE1, ICE1, IER5,
IFNA13, IFNGR1, IFRD2, IFT52, IGSF1, IL13RA1, IL36RN, IL4I1, INSL4, INTS1, INVS, IPO4, IQSEC3, IRAG2, IRAK2, ITGA7, JAKMIP1, KANSL1, KAT2A, KAZALD1, KCNE3, KCNH1, KCNK6, KCNU1, KDM1A,
KDM5A, KIAA0408, KIAA1328, KIF16B, KIF21A, KIF9, KIR2DL1, KLHL8, KMT2A, KMT2C, KMT2D, KRT6B, KRT9, KRTAP10-6, KRTAP20-3, KRTAP27-1, LAMA1, LIPG, LLGL1, LOXHD1, LPCAT2, LPO, LRBA, LRIG2, LRP1,
LRRC32, LRTOMT, LSS, LTN1, LYPD4, MACROH2A1, MAD2L2, MAF, MAP2K7, MAP3K10, MAP3K15, MAP3K21, MARK2, MASP2, MAST4, MAU2, MCM3AP, MCMDC2, MCOLN1, MCTP1, MDGA2, MED16, MEGF11, MICAL3, MID1,
MKRN3, MLLT1, MNDA, MOV10, MPDZ, MSH3, MTRF1, MUC16, MUC19, MXI1, MYH6, MYLK3, MYO18B, N4BP2L2, NAGLU, NAV2, NBEAL2, NCAM1, NEDD9, NEXMIF, NIF3L1, NLE1, NLGN2, NMUR2, NOP53,
NOS1AP, NR3C2, NRDC, NRG2, NRIP2, NT5DC1, NTM, NTN3, NTRK3, NUP210L, NWD1, NXPE2, OBSCN, ONECUT1, OPCML, OPRM1, OR10G4, OR10G7, OR10K2, OR5AP2, OR5P2, OR6K6, OR9G1, OSBPL7, OTC,
P2RX3, PABPN1L, PAK3, PAN2, PARL, PATL1, PCDH12, PCDH15, PCDHGA5, PCIF1, PDE4DIP, PDE8A, PDGFRA, PDLIM5, PDZD2, PDZRN3, PGC, PHLDA1, PHOSPHO2, PHOX2B, PIGB, PKP2, PKP3, PLA2G4E, PLA2G6,
PLCB3, PLD1, PLEKHM3, PLSCR2, PLVAP, PLXNA3, PNPLA5, POFUT4, POLD2, POLQ, POMT1, POPDC2, PPFIA3, PPP1R26, PPP2R2B, PRDM13, PRKAG2, PRKD1, PRR5L, PRRC2A, PRRT3, PSAT1, PSG6, PSG8, PSG9,
PSMA3, PSMD5, PTCH1, PTGFRN, PTK6, PTPRB, PTPRD, PTPRJ, QPCTL, QTMAN, RAB11FIP4, RAE1, RAET1L, RAG1, RALYL, RAPGEF4, RASGRF2, RB1CC1, RBM34, RBM47, REM1, REST, RFNG, RFPL1, RFPL3,
RFXANK, RGS22, RINT1, RIPPLY3, RNF157, RNF31, ROBO2, ROBO3, RPL32, RPP38, RPS18, RPS4X, RRP8, RTKN2, RYR1, S100A4, SACK1C, SACS, SASS6, SCARA3, SCLY, SDHD, SEL1L, SEMA4B, SEMA5B,
SEPTIN11, SETD5, SH3TC1, SHANK2, SHF, SHKBP1, SHLD2, SLC13A2, SLC13A5, SLC17A9, SLC1A1, SLC23A2, SLC25A40, SLC25A48, SLC26A5, SLC2A1, SLC2A3, SLC35B4, SLC37A3, SLC41A3, SLC44A3, SLC46A3, SLC48A1, SLC6A2, SLC6A5,
SLC7A14, SLC8A1, SLC9C1, SLCO1A2, SLCO1B3, SLCO4C1, SLIT1, SLX4, SMCP, SMPDL3B, SMYD2, SON, SOS1, SP7, SPAG4, SPSB2, SPTA1, SPTBN2, SRSF4, SSH1, STAB1, STAB2, STAT4, STK31, STON1-GTF2A1L,
SYCP3, SYNE1, SYNE2, SYT1, SYT15, TAL1, TANC1, TAS1R2, TBC1D4, TBXT, TCF12, TCF25, TCFL5, TCIRG1, TCN1, TDRD1, TDRD3, TECTA, TEKT3, TEX15, TGM1, THSD7B, TJP1, TLR1, TLR10,
TM4SF18, TMEM131, TMEM39A, TMEM43, TMEM45B, TMTC2, TNXB, TOGARAM2, TP53, TRAF2, TRAPPC10, TRAPPC9, TRH, TRIM16, TRIP12, TRPV3, TSPOAP1, TSPYL6, TTC28, TTF1, TTF2, TTN, TUBA3E, TWIST1, UBE2M,
UBR2, UNC79, UROC1, USH2A, USP33, USP43, USP53, USP6, UTP20, VIPR2, VIT, VWCE, WASH4P, WDFY4, WDR37, WDR49, WDR72, WEE1, XRRA1, YWHAB, YY1AP1, ZBTB9, ZC3H13, ZDHHC16, ZNF17,
ZNF208, ZNF23, ZNF253, ZNF276, ZNF28, ZNF286A, ZNF324, ZNF367, ZNF385D, ZNF410, ZNF436, ZNF443, ZNF48, ZNF486, ZNF492, ZNF530, ZNF568, ZNF571, ZNF576, ZNF607, ZNF614, ZNF644, ZNF66, ZNF681, ZNF697,
ZNF7, ZNF804B, ZNF81, ZNF814, ZP4, ZSCAN20
